microRNA family: miR-452-5p
Species: Mus musculus
Database: TargetScan Mouse
Method: predicted from conserved seed matches in 3' UTRs; 8mer sites are usually the strongest, then 7mer-m8 and 7mer-A1

Predicted targets whose best site is 7mer-1a (36):
Syvn1, Ankrd28, Rab21, Klf10, Sec22b, Evi5, Pacsin1, Snai2, Cyth3, Nr2c2, Ubxn8, Ccnd2, Cdk12, Ric1, Cdk17, Uba6, Fam204a, Spryd7, Cers6, Gnptg, Lrrc39, Egln1, Tanc1, Arih1, Kdm7a,
Ppp2ca, A1cf, Crkl, Smad2, Prdm16, Hipk2, Zbtb16, Rasa1, Csmd1, Ero1a, Setdb1

Predicted targets whose best site is 7mer-m8 (168):
Adamts5, Adra2a, Agfg1, Ago2, AI593442, Alkbh5, Amph, Ankib1, Ankrd13c, Ap5m1, Arhgap17, Arid2, Asah1, B3gat2, BC031181, Bdnf, Bzw1, Cacna2d4, Camk2g, Canx, Cask, Cdin1, Celf2, Cenpo, Cep15,
Cetn3, Chn1, Clec1a, Cnppd1, Colec10, Colec12, Cops2, Cpeb1, Cxxc4, Cybrd1, Dars1, Dcun1d1, Dedd, Dmxl1, Dnttip1, Dpp4, Dr1, Dyrk1a, E2f3, Elfn2, Emc8, Eno4, Fbxo11, Fbxw5, Fgd4,
Flrt2, Foxp2, Fubp1, Fzd5, Gja1, Gm5627, Grin3a, Grpel1, Herc1, Herc4, Hmgn3, Hoxb9, Hoxc13, Hpcal4, Idh2, Ing2, Inhba, Ints15, Irs2, Itga6, Kcnn3, Klf12, Ldlrad3, Lhx1, Lifr,
Lnpep, Loxl4, Lratd1, Lrp6, Lrrc71, Lsm1, Maml2, Mapre1, Marf1, Mef2c, Meis1, Mgrn1, Mipol1, Mnx1, Mxd1, Myo10, Naa15, Nat8l, Nckap1, Neurod6, Npepps, Ntrk3, Pacc1, Pacs2, Pacsin2,
Pafah1b1, Pakap, Paqr9, Parp8, Pax3, Pgk1, Pgpep1l, Phf20, Phf21a, Phlpp1, Pkn2, Pnpla8, Ppp1cb, Ppp1r10, Prpf4b, Psma6, Psmb6, Rab11a, Rab14, Rad52, Rai1, Rcor1, Rgmb, Rgp1, Ric3,
Rps6ka3, Ryk, Sass6, Sdhaf2, Sertad2, Siah1a, Snx11, Srp54a, Srp54c, Ssr4, St8sia2, Stat5a, Stc1, Supt6, Sypl2, Syt1, Tcf20, Tcf4, Tent5c, Tgfb2, Thrb, Tmbim6, Tmcc1, Tmem147, Triqk,
Trp53i11, Uba3, Ube2d2a, Ube3a, Usp3, Vegfa, Wdfy3, Wdr37, Wnt4, Xylt1, Ywhae, Zbtb38, Zeb1, Zfp462, Zfp592, Zfp644, Zfp91, Zyg11b

Predicted targets whose best site is 8mer (163):
1700030K09Rik, Adamts4, Adgrl3, Adprm, Ak3, Angpt2, Ank2, Ankrd27, Ankrd29, Anks1b, Atxn1l, Bicd2, Bmi1, Brs3, Cab39, Cacna2d1, Casd1, Ccnt2, Cdc50b, Cdh18, Cetn4, Chchd6, Chd2, Cntn3, Col23a1,
Cox7c, Dact1, Dag1, Dclk1, Dcun1d3, Ddx17, Ddx4, Dhx40, Dmac2l, Dnajc10, Dstn, Edc3, Elavl2, Entrep2, Eps8, Ereg, Erp29, Farp1, Fbxl3, Fhip2a, Filip1l, Fmn2, Glud1, Gm6104, Gm9875,
Gpm6a, Gpr149, Gpr173, Gprin3, Grik2, Grin2a, Grm3, Hat1, Hipk3, Hmgb3, Hoxc10, Hs2st1, Igf1, Immp2l, Iqub, Katnbl1, Kcnh5, Kctd12, Klf5, Klf7, Lamc1, Lhfpl6, Lrp2bp, Lrrc10, Lrrc8d,
Map4k4, Mb21d2, Mboat2, Mmgt1, Morc3, Mrap2, Mtcl1, Mtf2, Myo1h, Nap1l5, Napb, Ncoa7, Nexmif, Nova1, Olr1, Or10g3, Orc4, Osbpl8, Pabpc1, Pag1, Pard3b, Pcbp2, Pde4d, Pdia3, Pgm2l1,
Phex, Phf6, Pou6f1, Ppp3cb, Prkar2b, Prmt7, Psmc6, Ptprr, Pura, Rbck1, Rere, Rgs7bp, Rnf111, Rnf139, Rnf157, Rpa1, Rtn3, Samd4, Scamp1, Scx, Sec61a2, Sf3b1, Slc16a4, Slc39a8, Slc7a11,
Smad4, Snx18, St3gal2, St3gal6, Sulf1, Sumo3, Sycp2, Syne3, Synrg, Taok1, Tbx5, Tenm1, Tent4b, Tes, Tet3, Tfap2b, Timp3, Tlk1, Tmed2, Tmem126a, Tmem210, Tmem229a, Tmem255a, Tnfrsf10b, Tnik,
Top2b, Trim24, Ttc14, Uprt, Vmp1, Wbp4, Xkr6, Xpo7, Zbtb20, Zc3h15, Zfp148, Zfp248, Zfp770
